Organism: Arabidopsis thaliana
Source: Gene Ontology annotations
Aspect: biological process
Evidence codes: IMP mutant phenotype

Genes annotated directly (7):
- AT1G27461 (uncharacterized protein): involved in, IMP PMID:36036886
- AT3G02860 (zinc ion binding protein): involved in, IMP PMID:26583028
- AT3G48510 (AtIII18x5-like protein): involved in, IMP PMID:36036886
- CYP707A1 (cytochrome P450, family 707, subfamily A, polypeptide 1): acts upstream of or within, IMP PMID:16507085
- CYP707A2 (cytochrome P450, family 707, subfamily A, polypeptide 2): acts upstream of or within, IMP PMID:15044947
- HAI2 (highly ABA-induced PP2C protein 2): acts upstream of or within, IMP PMID:23378449
- REF6 (relative of early flowering 6): involved in, IMP PMID:33037128

GO term: release of seed from dormancy
The process in which the dormant state is broken in a seed. Dormancy is characterized by a suspension of physiological activity that can be reactivated upon release.
Identifier: GO:0048838
Parent terms: is a seed dormancy process; is a exit from dormancy
